ZNF8
Homo sapiens, Harmonizome dataset JASPAR Predicted Human Transcription Factor Targets 2025

zinc finger protein 8.  (NCBI Entrez Gene Database, 7554)

Link: https://ncbi.nlm.nih.gov/gene/7554
Set type: transcription factor
Association: target gene-transcription factor associations predicted using known transcription factor binding site motifs
Measurement: association by computational motif search

Genes (2500):
ZKSCAN3, TUBGCP2, DCDC2, H4C15, H3C7, ZNF750, BUB1B-PAK6, RUNDC3B, OR11H4, SPDYE8, OR2T12, OR4S1, CEP97, PCDHA11, SMG8, DDX18, CST8, API5, UBE3C, OR2AK2, C1QTNF7, ZNF430, OR6C6, OR6C3, SPMIP2,
GMNC, TRIM49D2, OR5H6, FXR1, PKD2L2, COL28A1, USP14, UBXN2B, PLS1, DDR1, COPS2, ZNF679, OR5K3, FOXG1, NFATC4, MUC19, MYRFL, TFEC, DDX56, FKBP1C, PMEL, RPL21, FBF1, TMEM17, CD163,
SPECC1L, DEFB113, ITGA10, FER, AKAP17A, CCDC38, STRIT1, OTOL1, EVI2A, GNLY, GPR22, LPL, PTCHD4, OR5L2, CATSPER2, RXFP2, TMEM52B, OR4E2, CARD16, KLRK1, KCNRG, SPINT4, OR1C1, TMPRSS11A, ASB15,
AKR1C1, IFNW1, FTO, DTHD1, PDCD1LG2, CD200R1, FCGR1A, OR2J2, UGT2A2, SDC2, DLC1, TAAR1, SPDYE12, H2AC11, ALDH8A1, EEF1A1, HTRA4, CRYBA1, WDR76, MSR1, DSPP, XPOT, NT5C1B-RDH14, CFI, SCHIP1,
SLC39A8, SLAMF7, OR5AC2, SLC38A9, DNAJC12, CUBN, MS4A3, CA3, ABCC2, RIOK3, CD226, UGT2B10, CCR2, ZBTB40, HBS1L, UFM1, FOLR2, COL4A6, ANO3, APOBEC4, TNKS2, ERICH2, SOD3, OR8U1, PTPRQ,
CTR9, CFH, SELENOP, AKR1C4, CYBB, RNF180, SPDYE17, TAAR9, OR2L5, CCNI2, RGS18, SLC7A9, CRLF2, CCL4L2, IL17F, TMC1, OR2J1, KDM4F, ZNF317, SLC35E3, NOX1, KLRC2, TMC3, OR8J1, RGS21,
RPA3, CCL4, ARMCX5-GPRASP2, MEP1A, LRRC19, CSN1S1, FPGT-TNNI3K, OR4N4C, PTPRB, FSHB, NAALAD2, OR9Q1, SPDYE11, SCML4, PCDHA6, ASCL3, NPIPB3, NPIPB4, PLGLB1, OR2C3, MEN1, OR4A5, CYSLTR1, P2RY13, OR4K13,
SLC15A5, FAAH2, OR2L2, MOGAT2, GZMK, DGKQ, IDUA, OR2M4, ADPRH, ZNF614, NPIPB12, MAP3K4, ZFAND6, GUCA1C, SLC38A1, G6PC2, ZP4, VSIG2, TSPAN19, LRRIQ1, OR10K1, CRIPTO3, RERGL, DDI2, OR1J4,
PLA1A, NFKBIZ, LIPI, OR4L1, OR8K1, CR2, NPIPB11, MNAT1, LUC7L3, OR56B4, CXCL13, ZRANB1, NRBP1, DMTF1, SUOX, TMPRSS11D, LGALS8, SPX, NUP214, OR2A2, QPCT, CLEC9A, TRMT9B, FMO4, ZNF134,
PCDHB5, SHOC2, MYO1A, OR9K2, ZNF778, LYPLAL1, C8A, ICOS, SLC39A10, OR2G2, CYP27B1, TIMD4, IFNA21, EFCAB13, CYB5R2, KRTAP4-1, CRISP3, CFHR1, PDPK1, PCDHGB2, METTL2A, SLCO2B1, OR10H4, PI3, EXOC1,
GALNT15, NGLY1, PPP1R11, DEFB127, S100PBP, NPR1, OR6F1, SOCS4, UGT8, ZBTB6, ABCA8, ITFG1, RAMACL, OR2M2, TAC4, JAM3, RAB9B, INCENP, CTSC, COL4A5, UQCRC2, KIF4B, SMCO3, ZNG1E, SLC25A2,
REELD1, SPINK8, EXOSC8, HTR2B, STX19, ADAM28, OOSP2, FOXR2, IFNA8, ING3, ZNF543, KRTAP19-5, OR11H1, OR11H12, CD83, IARS2, ABCA9, TRPC6, CYLC2, OR1S1, OR5B3, RBMS3, NMUR2, ANTXRL, CRYBA4,
JCHAIN, ADGRL4, IGSF9, LDHB, GNAT3, OR4C6, RHOT1, OR4N4, GKN2, SLC30A10, TASOR2, IL31RA, CUTC, OR2K2, GALNT5, LY6S-AS1, ZNF573, BMX, EFCAB3, POSTN, OR5J2, ZBED8, TRIM64B, TAFA1, CXCL8,
FSIP1, OR6C68, OR4E1, OR52N4, UGT2B28, KLRC4-KLRK1, NRXN1, UBE2E3, PROX2, RAB43, TAS2R7, H2BC4, FBXO28, DYDC2, P2RY14, ERC2, NAALADL2, MRPL30, MRPS35, BMPER, SNURF, OR5D13, NPRL3, NUTM2G, TMPRSS15,
TRIM77, PCDHA2, GTF2I, TMX1, RAD50, ZNF718, FBXW8, IL15, CXCL10, PRAMEF14, ACTR2, SOWAHA, MGAT5, PDIA6, TAS2R8, CLDN10, MRNIP, RNF7, KLKB1, PCDHB11, RAB2A, SPMIP7, RGS20, LRRK2, OR5D14,
SNRNP48, PTGFR, REP15, PSMC1, F13B, CHRM2, SPDYA, RLIM, DEFB107B, TCEAL4, PTP4A1, FGB, CDH19, FMC1-LUC7L2, SERPINI2, SERF1A, SERF1B, BPY2C, WDR36, BTRC, OR2B6, FGD3, GASK1B, NANOGNB, RPS6KA1,
LOC105378220, COPB2, FSTL5, OCRL, PLAC8, GYS2, FGF12, OR9H1, MAPRE2, B3GALT2, SLC34A2, MSANTD3-TMEFF1, BMP10, TXNDC9, RGL4, PRAMEF13, ERBIN, PALLD, SLC44A5, FGGY, HDGFL1, MMP12, MS4A7, MS4A14, CLEC2D,
OR1Q1, ZNF396, CDH11, ZC3H11C, WFDC11, PPARGC1B, PLEKHS1, WDR41, OR6C74, GOLGA1, CHD1L, CABLES1, PNLIP, IFNA13, ASB4, SPICP3, OR4A16, TEX264, OR2W3, KDM3A, WFDC10A, DEFA5, MFAP1, PPP4R4, HNMT,
ITGAL, ZSCAN5C, SEC24A, ACSL5, SLCO1B1, ZNF532, LCE1A, ROCK2, LYZL1, GNRHR, CD2, PRH1, SMIM10L1, TAS2R14, NECTIN4, CCDC177, OR4F15, EIF2S3B, OPN5, SLC13A1, STON1-GTF2A1L, KRTAP19-1, WDR49, RPL4, NLRP8,
CDC42EP3, CLEC1B, SSBP1, ADGRG4, SRP54, TMEM128, FFAR3, AZGP1, CATSPERB, VWA5A, XIRP2, PHF14, OR6C76, ZNF217, SPMIP6, CDH26, METTL2B, SCAND1, TMEM150B, OR7E24, TAS2R39, SGPP2, HRNR, MCCC2, LACTB,
AADAC, PCDHB14, OR2L8, EPAS1, H3C13, MYL1, CABS1, OR5D3, GNB5, EMB, MACROD2, GIMD1, TMEM108, METTL6, TCTN2, PAICS, BTLA, CD69, ANGPTL1, PIK3CG, PTPN2, PRC1, PACRG, PIMREG, CFHR2,
IDO1, FDCSP, LIPH, MLPH, DEFB132, TPH1, NGEF, RNF138, POPDC2, PLA2G12B, MRPL37, PLPP3, CLDN12, CHEK1, OR4K15, SLCO1B3, PCDHGB5, ITM2B, SPRY1, MRPS30, ZNF530, PINK1, DMBT1, NUB1, OMG,
RFX7, OR8B2, OR5K4, SKOR1, IGIP, PSPH, LRRTM2, DEFB114, OR5H1, PCDHGB3, MNS1, WDR17, PATE4, NDUFA8, TRIQK, MID2, OR56B1, NBDY, USP18, HRH4, DSG4, TRPA1, OR2F1, GJE1, RAB27B,
SMARCAD1, OR5AN1, PTPN13, OR5B12, SLC25A18, KRTAP15-1, MESP2, GTF2F2, CTAGE8, CAPN7, DRD3, OR10J4, CALHM5, CLEC6A, ARMCX3, IL20, MYCBP2, MGAT4A, ZMPSTE24, TSHZ1, RGS9BP, KRTAP20-4, TRIM49, PLPP6, SHROOM3,
KRTAP27-1, CCL28, GPR88, HSFY1, OR4Q2, LINC02762, PIN4, RARS1, OR56B2, TCEAL1, PLSCR5, OR2AG2, OR5K2, OR4C16, PAPPA2, PTH2R, RRAD, YIPF6, KIF20B, SYTL5, ZNF143, USP50, PCDHA5, HSD17B11, OR8B3,
OR6C75, KIF16B, ASB18, SPRR1B, DEFB1, F2RL2, YTHDC2, MCUB, HECA, LGSN, CFAP54, CCL15, OR4M1, MRPS14, GSTM5, GSTM1, COQ3, OR2M5, KIF23, TMEM106B, ANGEL1, TRHDE, ATP11C, ANKRD30B, MYO6,
TLK1, ZNF547, CLRN3, HSD17B13, PCDHGB6, GC, OR4F17, GJA10, RNASE12, MAPK6, SACM1L, OR8G3, MRPS27, KRTAP20-3, KHNYN, CNBD1, ODAM, MRLN, TECRL, GRPR, LAMP5, KCTD5, USH2A, OR4M2B, SNAP23,
ZNF106, ABCB1, NPEPL1, OR2T5, DDX5, PREX2, PRR23D2, SYNPR, TNFSF18, OR10C1, NECAP1, MRPL54, SEC11C, AFF1, CLDN4, PPP2R2B, ACBD5, MITD1, ADGRG7, COL19A1, YOD1, MED7, SFXN1, POU2AF2, TENT2,
KCNJ16, CTAGE15, ARHGEF33, SPATA31A5, KDM4E, ADIPOR2, OR5T2, ATP2C1, TAFA2, CCN5, NFIB, OR2G6, NMS, SULT1C3, SUN5, OLR1, DAPL1, CD84, TREM1, GUCA1ANB-GUCA1A, DGKB, ZNF30, KRTAP19-4, PCDHGA10, CMTM7,
RPS15, COL5A2, FLYWCH1, DYTN, FCRLB, PCSK1, CLEC7A, BRMS1L, COPS3, IL1R2, RGS22, GSTO1, NANOG, AKR1E2, OR5H14, DDHD2, KRTAP4-5, TAGAP, VWA2, TAL2, GLCE, METTL9, OR5W2, IL3RA, ADAM7,
UFL1, MLLT10, LRTM3, ISG20, TRIM64, AMELX, TCHHL1, COL4A2, F11R, TNFSF8, RAP1B, VGLL1, RXFP1, TRPC1, OR51Q1, SCYGR1, GRIK5, CHAMP1, OR52D1, NUP107, MAGED4, SLC60A2, TMED7, GBP5, DYNC1I2,
OR13D1, TAAR2, KLHL6, NPM2, PCDHB7, TPD52L1, AGR3, OR2A5, PLGLB2, DEFB112, DDC, GPRC6A, PCDHB16, ATP5PB, NT5M, SLC2A14, USP17L7, ZNF577, VDAC2, MSS51, UNC5D, DNAJC22, CCDC136, FAM229B, GPX8,
ARHGEF28, ZNF675, CMTR2, OR4D10, RAB6C, CASP1, OR5H15, GPR21, AGTR1, PLB1, ZBTB44, PRR9, MYL2, TBC1D23, OR2T33, ADAMTS15, ISY1-RAB43, MS4A4A, POLR1B, TECTA, CST9L, RANBP6, VCX3A, AGR2, IFNA10,
GABRA2, MAP2K5-DT, TNPO1, PMPCB, CAMSAP2, SUPT20HL1, EIF5AL1, KRT26, RBM34, NPFFR2, FAN1, GPX5, ZNF292, UBD, APBA2, OR5AR1, CACNA1D, OMD, SLC5A10, FER1L6, ERCC6L, GJA1, ARHGEF18, LY6G6F, LNCOG,
SPDYE14, GBP7, INPP1, ZFAND2B, FGF7, UTP4, GNG11, PTPRU, OR11H7, DNAJC10, CDKN3, TCEAL6, PLA2G4A, FTSJ1, MAL2, RGS6, TOX4, AP4S1, TEX50, SYT4, SQOR, GTPBP8, TSR2, LMOD2, SRI,
TMOD4, GNE, TAS2R20, RAB37, DEFB109B, LRRC70, LDB2, RNF125, NLRP12, STK17B, SLC9A4, CTLA4, PLEKHH2, MPZ, RASGRP3, ZNF83, SLITRK6, CAGE1, RIOK1, LUM, DDX59-AS1, PCNX1, FAM156B, HEPACAM2, KLHL28,
RFC3, FCAR, DET1, OR52E5, ADH7, SSU72L3, KRTAP6-1, NOXRED1, SMIM10, ZNF26, EBLN1, ARL17B, SMLR1, ENPP4, DPYD, ARHGAP11A-SCG5, CACNA1C, GPX6, OCSTAMP, RNF19A, OR4K14, AS3MT, CTIF, AGAP4, BPI,
ABCA10, DYNAP, VCX, CD300C, WASHC3, OR13A1, MSH5, PCDHGB4, LDLRAD2, SPDYE3, NOBOX, TMED10, OR8J3, PSMG4, TLR4, MAB21L1, UCK2, PAGE4, EHF, CHMP4B, OR6C4, PMS2, IFT52, KLF5, VRTN,
ABCD4, SLC37A1, RSPH1, RASAL2, SH2D1B, CTXN2, TCF7L2, POT1, B3GNT6, CLEC2A, DHX34, DHX38, BSPRY, CCDC60, RGSL1, DHRS7B, RND3, CLEC10A, SAP30, SPINK14, OR5H2, SEMA3C, IL12RB2, KCNMB3, OOSP4B,
PLCB1, OR5AP2, OR4C13, STAT4, PCDHB6, CLDN20, OVCH2, VRK2, ZNF561, MYO3B, TAFA4, SCYGR6, MTF2, RCAN3, SLC8A1, PCDHGB1, MICAL2, UBE2QL1, DEFB134, OR52R1, BPNT1, MRAS, CNKSR2, ZNF705A, NXNL2,
OR4D1, CXXC5, SEPSECS, NAIP, GRID2, BMP5, KRTAP19-7, ZBTB38, TIGAR, TAS2R40, TRIM64C, IRAK1BP1, L3MBTL3, LZTS3, RPS3, TTR, GPR183, SFT2D2, TP53I13, ADAM18, CAVIN4, LPGAT1, HHAT, GAGE12B, KCNJ15,
CHURC1, CHURC1-FNTB, SAXO5, MAGEH1, ITGB5, ADGRE2, HDAC7, PKHD1, OR4C3, CD101, INO80B, HORMAD1, NR2E3, DAPK2, TRIM41, RBM11, CHRNA9, LPA, EXD2, S100A8, OR4C15, NBPF12, ARHGEF26, PDIA5, ANGPTL7,
SETBP1, FAM171B, ATP1B4, MYO1B, CYLC1, APOL5, CEACAM21, ACACA, TADA2A, AGTR2, C1D, POU1F1, TMEM140, ZNF140, SNRPC, KRTAP16-1, DCAF6, GOLGA6C, GOLGA6L9, ESCO2, BPHL, CFAP141, PRKAA2, TRNT1, ZBTB10,
KIAA1210, TRIM39-RPP21, OR4K1, TRMT10A, MTTP, ETV2, RSPH9, CLDN2, PLAAT4, OR2A7, H3-7, RHOJ, USP45, USP17L3, USP17L2, USP17L8, SMIM19, PPM1D, SPATA31F1, CDY1B, CDY2B, OR51B4, IFT56, SH2D3C, KRTAP19-2,
AMPD2, ACTN2, KIAA0319, LCE1E, LRR1, CDC73, OCIAD1, RBAK-RBAKDN, CP, INTS8, DEFB130A, DEFB130B, ZNF691, OR2T11, REDIC1, CEP63, COQ4, TRUB2, ABRAXAS1, SCP2D1, TEX46, ANKUB1, ZNF22, KRT28, CASP8,
ZNF160, DEFB105A, APOH, MAGED1, FAM8A1, LRRIQ3, FPGT, PANK2, TFAP2D, ORAI1, RIPOR2, KRR1, YTHDF2, REXO5, BZW1, FUT9, OR5L1, TCHH, M6PR, RARB, UTP20, PDHA2, XRN1, ARL14EPL, VNN2,
OR14A2, GDAP1L1, GP5, TYRP1, RUNX1, SUCNR1, CLRN2, MUC15, SPATA13, CPA5, CYP2C18, CFAP251, WASH8P, APEX1, COA6, SAMD9, TMPRSS11F, SP140, PROKR1, LRRC8D, HTR2A, PGAP1, ZNF705D, SGK3, TMEM144,
LMO3, NUBP2, APOD, ASCL5, GUCY2F, CRLF3, CUL1, CCT2, GUCY1B1, SERPINA1, GPR171, SLC36A3, GJA5, HSD17B2, VPS36, MYT1L, SWT1, GABRA3, TRIM44, POLR2C, LRRC74A, RIPPLY2, RSL24D1, CHRFAM7A, CLK4,
OR6X1, CARD6, MSI2, ZNF397, HGD, STAB2, IL2, TELO2, SOX17, SYCP1, MYD88, GOLGA6L22, GOLGA6L25, IVD, SMC4, HNRNPA1L3, JADE3, ABHD5, ZNF491, FRG2C, DCAF8L2, CD109, SPTBN2, TOP6BL, DEFB107A,
TGM5, PDILT, OR5V1, CCL7, STRN, SERPINA3, UBQLN2, IFNK, H2AB1, H2AB2, LRRC9, OOSP1, KCTD20, PXT1, OR56A1, CARD18, DNAAF10, DDIAS, HNRNPA1L2, RPS21, OR14C36, MBNL1, IRF1, ACE2, DPF2,
KYNU, RRAGB, BPIFB2, S100G, SECISBP2L, CHMP4C, FAM110B, ARMC8, CREBL2, ST6GALNAC3, MUC7, SYCP2L, GOLGA8S, CDH20, GOLGA8F, TBC1D19, ZNF84, AMPD1, HBD, HIF1AN, DUSP13B, GLRA3, SULF1, OR11H2, MBD3L2,
LARP4, RUFY4, RNASE9, COL17A1, GKN1, CD180, TXNDC8, NDST1, CES1, UQCRH, OR13H1, NRDE2, ESD, CCDC148, HAS2, KRT12, LTV1, MYO15B, ANP32D, HTATIP2, PRR15L, TRIM43, TMEM176A, PRR11, GABRR3,
VXN, VPS51, ZIM3, ARPC3, ANKRD37, NANOS1, ZC3HAV1, CASR, N4BP1, SLF1, OR10K2, TRIM59, PXYLP1, MEP1B, GUCY1A1, CWC27, SMPDL3A, GABRG1, OIT3, SPATA31A7, OR2B2, RBM4B, IGLL5, PRKG2, LIPJ,
HTR3B, ZNF268, BNIP1, TIPARP, DNM3, CRISP2, JPT2, ST18, KRTAP1-1, METTL25, TLCD4, DESI2, ZNF300, SPATA4, THBS2, CLCN1, GJD4, CCDC81, APOC3, LOC102724023, ZWILCH, FIG4, HOXC11, SLC17A1, MPEG1,
UBN2, AK4, GSDMC, SCNN1B, CLEC3A, KRTAP9-7, CHST8, CCDC54, SPATA31A1, SAMD3, TMEM200A, PCDHB12, RIT2, OR7A10, KRTAP6-2, SLC17A4, GCG, ZNF729, CAP1, PSMD1, TMEM63A, FBXO9, ALOX5AP, LALBA, ZFP69,
SEMG2, LCE2D, PCDHB4, PPY, ZNF852, EIF4A1, OR51B2, ZNF354C, WRAP53, HTN1, HEATR4, OR6N1, SYCP3, ANKRD46, SEPTIN9, IDI2, FAM9B, NHLH2, SGCD, SLC9C1, MLANA, NT5DC3, ZFYVE16, ZNF514, ZNF2,
OSR2, ADGRL3, CRB1, PITRM1, DMAC1, OR8H3, STK35, THSD4, PTTG2, NSRP1, IL33, SPO11, LRRCC1, RAB40A, SLX4IP, MIDEAS, DDX60L, ABHD16B, SLC33A1, PACRGL, TSNAX-DT, LEPROT, TIMM10B, NME9, ARFIP2,
MYH1, HBB, MOGAT3, CNNM3, LETM2, RRH, OR5T3, ARSF, SUMF1, ZKSCAN7, KCNK16, CD163L1, PIWIL3, DUSP11, PBLD, GLRB, CSRNP3, PP2D1, ZNF273, FFAR4, GNPDA2, PRORP, TMEM225B, OR1B1, SCAND3,
OR2G3, IFNA6, PMP2, TMLHE, HSPBAP1, ASB17, CD53, RFPL4A, TAF1B, KLRC3, IFNA14, PCDHA1, NCSTN, UQCC1, MYADML2, HELQ, CHGA, SMARCAL1, BCKDHB, RPL27A, XCL1, TRIM66, OR4Q3, ZNF431, OR6A2,
GPR18, TMEM165, BIRC2, TAF1D, MED17, ANKRD13A, GNAO1, SERPINB12, REPS1, MAGEA8, RIPOR1, LDLRAP1, ACKR4, SPANXN3, H2BC13, NPIPB5, ZNF221, PRAME, STATH, BTBD8, SYNGAP1, ZNF575, ARHGEF9, TUBB6, DNTT,
ZNF800, CASP5, TPH2, CNNM1, OR10A7, ALDH1L2, WASHC4, PARPBP, NUP37, SNU13, HDAC2, GPRC5C, SNRNP27, SCG5, BICD1, SH3RF2, KRTAP1-4, CENPVL1, SLC9A8, ZNF33A, RBM10, TTLL3, NPR2, WDR13, SIN3B,
OS9, PMM2, POU5F1, TRIM28, LAMP2, ZNF284, AAR2, ZNF225, CST1, OR2T10, IGF2BP3, FNDC3A, OR51A7, TP53RK, TEN1, FSD2, TIGD1, EIF4E2, OR10A3, DUSP10, TMPRSS11E, GUCY2C, TNMD, LYZL4, PPM1B,
BICRAL, NOPCHAP1, KRTAP13-1, CLDN8, POLR2G, ASB14, OR2AG1, RBM41, CTNNBL1, FAM184A, ETFBKMT, MS4A2, PCDHA10, TGFB1I1, EFCAB8, CCDC91, PALMD, TMEM178A, RPAIN, OR4A47, SOSTDC1, SRPK2, SRPRB, MORN2, DHX57,
TMEM63C, POLR2F, ACBD7, ZNF586, GLRA1, CCNB3, NUGGC, NUDT15, TGIF2, STARD3NL, IFTAP, SPATA18, TEK, GRWD1, TMPRSS6, CCDC50, CDH6, OR8G1, NENF, F5, PPP2CB, IGSF1, LRRC31, APELA, SSPN,
CNTNAP4, AGBL4, ELAVL4, LRRC17, PPP6R2, MCRS1, OR8K3, LBP, MOB4, ATXN7L3B, UPF3B, MAP1LC3A, SLC71A1, TMEM8B, OR8G5, GLB1L2, FAR1, NOC3L, TAF12, KRTAP4-6, LDLR, CD19, HAO1, ZYG11A, CDR2L,
PSMA3, TNFSF15, COMMD8, FAM3B, GJB3, SRD5A3, NTNG2, FGFBP2, SYMPK, LRRC37A3, THRSP, CCDC33, LRRN3, DIAPH2, SNTB2, DEFB125, GLYATL3, CCL18, TP63, BDH1, KCTD11, DHRS7, OR1N1, KCNK4, PCDHA3,
GATM, AFG2B, DSG1, FASN, H2BC3, ZDHHC22, RPL23, IGSF5, CDKAL1, NEK8, SCRN3, CIRSR, MROH2A, PRAMEF33, KRTAP19-6, DRC2, GPR141, SPON1, TCP11, TCOF1, ARID5B, RBL1, TAS2R16, ETAA1, H2AC21,
DEFB104A, ZNF385D, SPRR2G, HID1, ACOD1, SMC3, SULT6B1, SLC14A2, MCU, CFAP70, NDUFS4, BAALC, NDUFV1, RPN2, KCNU1, BAX, GSTA2, GTSF1L, ARL14, MYOT, OR5P3, MRGPRX4, OR5A1, RTF2, BUB3,
ACTR3B, EPHA3, HOXD3, CSTA, FERRY3, MS4A12, MCM10, SNRPN, IL37, GNMT, SEC24D, OR10J5, SPDYE16, KPRP, ZBTB9, GK2, SPINK4, NCOR1, DERA, CPO, RNASE3, ZNF223, ZC2HC1B, CFAP300, IL6,
PYHIN1, RPUSD2, TRMU, F9, ELP4, IMMP1L, ZEB1, WDR12, NBEAL1, GPR34, FAM13B, ARMC9, UGT2A3, MRPL43, DR1, MACIR, TTC29, ALDH1L1, TET1, OR5M3, KAT14, FAM181A, GRAP2, CMC4, OR52N1,
CFAP206, DAOA, SLC25A42, OR6C65, CERKL, NEUROD1, OR2B8, FAM50B, EPX, AKAP9, VN1R2, GARIN1B, IDS, FABP2, RSRC1, XKR3, KRTAP3-3, DGAT2L6, EIPR1, NCKAP5, ITPRIPL1, MON1B, FOLR3, IGF1, OR52B4,
NEUROD6, PRSS38, DCLRE1C, PROCR, ERVK3-1, NEXN, DCLRE1A, EXOG, KIN, TAF11L12, ZNF572, GSTA4, ACAD11, RHOH, OR52A5, TXNL1, WDR7, MAGEC3, TRIM51G, BHMT2, UBR3, OR8B8, SPINK1, SPAST, DDR2,
ZNF80, GABRR1, GRM7, GNGT1, STX17, COBLL1, KRTAP13-3, TSLP, ZNF212, CD86, GOLGA8B, OR1L8, LCMT1, CRYGC, OR10G7, OTOR, SLC16A9, LAPTM4B, CMTR1, PCDHA9, PRDM7, ANK2, CTNNB1, HBE1, OR51B5,
HBG2, OR2AT4, TAAR8, GSTCD, FETUB, ANKRD42, SUN3, TRIM15, ZNF354B, IFNA17, CCT6A, PRXL2A, EMILIN2, TRPS1, PIGT, ARID1B, ARHGAP25, GJB7, SNX8, DNAJC25, DNAJC25-GNG10, TRAPPC8, PTOV1, CLEC12A, TMA16,
SCEL, EXO1, TMIGD3, OR2M3, CLNS1A, POLR1A, KLHL5, EIF4A2, STRIP1, CSMD3, TOGARAM2, DEFB108B, PCDHA8, IL7R, PIGC, OR51E1, OR1A1, ZNHIT6, EZHIP, METAP2, IFNA2, JADE2, HSFX1, EXOC1L, LAIR1,
EMCN, TEX19, CNTD1, COA3, POLR1H, SRBD1, CAV2, LIN28B, ZNF559, ZNF559-ZNF177, METTL13, RWDD4, RPL36A-HNRNPH2, AKAP6, SMIM26, RGS5, ZNF830, CFAP144, BCHE, SPDYE13, OR51M1, SNX24, TMOD1, MROH2B, AQP9,
KCNA6, ISX, CRYM, KRTAP9-8, RMDN1, ATP6V0D2, CPNE3, KBTBD11, NAB1, GJA9, COX15, TMCO1, STX12, SNX7, DOCK1, ADGRB2, PLSCR1, B4GALT3, TSHB, ZNF175, ADGRL2, ZNF92, RTCA, COX5A, NEIL1,
DCLK2, RPIA, EIF2AK3, KLRC4, CPM, OR4S2, NVL, PRDX3, AOX1, ATAD2, PSMB4, SNX10, EQTN, NOL6, COPB1, MPHOSPH6, CBLN2, POF1B, VPS8, TMEM267, RCN1, MAGEA9, GNRH1, GRIA2, PIGU,
RBM23, GBP6, KLK11, ACAN, PLAC1, AIFM2, EXOC4, XDH, EMSY, GAPVD1, GRM5, SETSIP, SHC4, SCCPDH, DTWD1, FAM227B, RBM7, KRTAP9-4, AKAP4, GJA8, HLA-DQB2, NOX3, SLC39A13, RGN, OR2L13,
ZNF440, EPCIP, TERB2, ANKRD33, AGBL5, RBM47, CPHXL2, TLDC2, SPANXN1, VMA21, NRSN1, CRYGS, METTL3, CLCN4, IL5, IAPP, OR4K5, RAG2, OR14J1, CYYR1, SAP18, MAT1A, SYF2, CD40LG, TUBB2B,
CYP2C8, CDY1, SLC50A1, OR5K1, PGC, TMEM238L, PEX5, PPP1R42, KRTAP3-2, ATP1A4, CYB561D1, SH3BGRL, PHOSPHO2, KLHL23, CFAP210, SNX11, PLPPR2, MAGT1, BMP2, DAB2, OR5D16, ATXN3L, OR5I1, ZNF345, LRRC15,
CHST11, AURKB, DBF4B, OR10X1, SNRNP35, TM4SF20, PI16, SNX9, PCYOX1, HLA-DRB5, SIRT7, APOL4, SMR3A, CD1E, PRSS58, ADH1B, DNAJB7, SERPINB3, HIPK1, WHAMM, ARHGAP15, LRRC39, UBE2C, SIAE, IKZF3,
ZNF205, ASB5, PCDHGA9, CRH, RAB17, PYY, NAGS, SPATA45, C1GALT1C1L, ZFPM2, KLHL4, KPNA2, TRIM48, ZNF536, XG, EPYC, DIDO1, PRAMEF10, OR51F2, CREB5, SLC22A9, NEDD9, OR52N5, VCX2, TAF6,
IQCJ, DTD1, IL21, CCR6, SPMIP3, ERGIC2, PARP8, OR9Q2, FBN2, CTNNA2, FEZ2, OTULINL, GLRA2, RAD17, PRAMEF11, SLC5A5, EPB41L5, PLN, ZBED3, TMPO, SLC9A9, CRNN, TSSK4, OR10P1, ZNF558,
MBD3L1, PPP1R2C, FILIP1L, RAD51AP1, HOXC12, UBA1, TVP23B, AGL, PTPMT1, CELF1, NDUFS3, CD36, TCAF1, PDE8B, SLC26A4, VSIG1, FBXL7, STAMBP, MUC21, ZNF276, RDH11, RPL27, VN1R5, BRPF3, SPATA19,
GFRA1, NRROS, PIGX, SSU72L5, SERPINB10, ANGPT1, OR6N2, CLDN17, PCDHA12, DAPP1, SMYD1, MAPT, CLCF1, ALDH3B2, MAP1B, THSD1, FSBP, NDUFB6, SLC10A5, CPA4, OR51I2, CLSTN3, ANKRD31, POTEB, ADHFE1,
UGT1A1, OR2T3, HMGN4, SLC39A14, IGFL4, TDO2, OPRM1, RPS27A, CTSV, ZNF701, SPARC, MRPL33, TMEM243, GLIPR1L1, BSND, CEP135, RFX5, YLPM1, TMEM139, AMMECR1, NNT, GLYAT, FYRD1, CD5L, OR9I1,
LCE1B, FCGR2B, LY9, OGN, RGPD4, BRS3, KRTAP21-1, SNRK, RAB33B, TEKT3, UGT2B11, HTR3A, WSCD2, RCC1, FUT5, POLGARF, FLG, KIR2DL4, SEMG1, DDX25, PUS3, TRAPPC3L, ACMSD, TMEM156, SIRT5,
ZNF655, HGSNAT, ELMO2, SPC25, RUBCNL, GPX2, CPB1, FSCN3, CD300E, ZNF211, ZNF226, PPIAL4D, OR12D2, PPIAL4E, PPIAL4G, PPIAL4H, EXOC6, ANXA2, ANXA3, TEX13D, IGHMBP2, MRPL21, PCDH20, SULT2A1, TPRX1,
CRX, CDKL4, CCNYL1, SIGLEC16, PROSER3, HSPB6, KCTD18, ARHGEF12, HJV, RLF, GSG1, OR2T8, IHO1, SPADH, SH3BGRL2, GMNN, FHL5, GMCL1, TTC39C, KCTD15, TRRAP, FZD6, OLIG1, PPP2R3A, TMEM181,
DEFB103A, FKBP7, SART1, NT5C3A, FAM177A1, ANKRD18A, PLEKHO2, SPINK13, ESRRB, OR6Y1, RASL10B, SREK1, THAP6, IFNA5, IFIT5, GPATCH4, INTS6L, ZNF266, ZSCAN26, HLTF, LYZ, SYT14, LDLRAD3, COG3, ARHGEF7,
RNF185, ZNF304, ARCN1, AADACL4, TSHR, AK9, TNFRSF1B, DTNA, NPVF, KCNJ9, ABHD4, TBL1X, APOOL, AP1AR, VSTM2A, COX7A2, PLCG2, ACVR1B, ZNF735, RNASE6, STIM2, RAB5B, OLFML3, PCK2, HYPK,
SPRR2B, NBPF3, GOLGA6D, GOLGA6B, GOLGA6L4, PHF24, GARRE1, MICU3, ATP10B, KRTAP2-2, ZG16, ZNF445, EPPIN, KRT27, SLC23A1, IRF5, RAB18, OR1E1, STAM, CALHM4, NPM1, HPSE2, TMT1A, FAM114A2, MFAP3,
DYNC2LI1, ZC3H18, UCHL3, COMMD6, MRPS24, RNASE1, PEX39, PSMA8, PSMD10, ATG4A, B3GNT3, ZFP62, STAG2, PCDHB13, GP6, TMED4, NXPE1, AKR1C3, ARMH4, EPB42, FAM90A1, BLOC1S2, IL22RA2, SOX4, SLC2A9,
RGS7BP, GOLGA4, A4GNT, KRT72, WDHD1, EEIG2, NHERF4, SPART, MSANTD3, SPMAP2L, PRCP, CD300LD, G3BP2, SDE2, GINM1, VWDE, DTX4, CD200, CCL1, OR13C8, EIF5B, SPMIP4, TNXB, KICS2, ACAA1,
CD27, FAM234B, SRSF11, LRRC40, MAP9, TAF11L14, TMEM42, FADD, EI24, ABCB8, TTC36, CT83, TREML1, SLC15A2, TNKS, FKBP3, UBXN10, P2RY10, SCN8A, COMMD2, NBPF4, WWP2, EPG5, PHOX2B, KRCC1,
LIMS1, TRIM51, ADGRE1, GGACT, TBC1D8, CNOT11, ARMC7, LAMA2, NOSTRIN, SLC6A5, GABRG3, TRIT1, ASDURF, CHL1, FN1, SLC22A1, NR4A1AS, CMSS1, RAP1GAP2, KDM5D, ALG10B, KRTAP4-9, LOC100996750, ACSM4, TCEA1,
DGAT2, ETS1, CASP14, RPL36AL, WDR89, OVCH1, TBATA, PITPNC1, ZNF706, CLEC12B, IFI44, BEX4, DYNLT5, TLN2, NOP56, MANEA, KLHL41, IL13RA2, TAS2R10, OR52H1, YEATS4, OR10G9, GJB5, MYT1, CARHSP1,
FGF23, ECT2L, MRPL58, OR9A2, DNTTIP2, SLC25A26, TATDN2, VWA3B, NPAS1, OR8U3, PDK2, OR1L1, FDX1, YIPF1, GPATCH2L, PLEKHA1, IBTK, SMCO1, NBR1, BRCA1, GANC, FAT3, VDAC3, CHMP1B, RGS1,
PRRC2C, MS4A18, RAC2, AMY2B, CNGA2, PARVB, ATP6V0E2, FAM221B, GOLGA8T, GOLGA8Q, GOLGA8N, GOLGA8H, GOLGA8J, CCR3, IL2RG, SMAD3, ADGRG3, BABAM2, VAMP3, SLC2A3, TAF7, RGS7, ZBTB24, TBPL2, OR8H2
